Hypoplastic pancreas-intestinal atresia-hypoplastic gallbladder syndrome ORPHA:293864
Homo sapiens, Enrichr library Orphanet Augmented 2021

Set type: genes associated with a disease
Resource: http://www.orphadata.org/

Genes (101):
HEPACAM2, TOX3, HNF4G, KIF12, CPA2, REG1A, NPC1L1, TM4SF4, HNF4A, SST, RFX6, SHISAL2B, SCGN, ISX, KLK15, ADAMTS20, HMGCS2, PPY, VIL1, SLC44A4, GPRC6A, SLC26A3, REG3A, MUC17, AC009014,
PDX1, TTLL6, CFC1B, SOWAHA, MS4A8, KCNH6, TTC39A, HNF1A, MEP1A, ATOH1, ACE2, GPR148, KCNB2, RNF128, ISL1, GATA4, TMPRSS2, EPS8L3, MYO3A, ASXL3, A1CF, TRPC7, CGN, NOL4, GPR142,
FEV, SPINK1, FOXA3, SLC17A4, CFC1, CASR, SLC30A8, IRS4, USH1C, GSTM3P1, PHGR1, CLCA1, CPA1, RAB6D, CRYBA2, COL2A1, PNLIPRP2, FOXA2, UCN3, SI, LRRC9, ONECUT2, CELA3A, IHH, PNLIP,
BNIP5, ABCC8, MUC13, GPR119, GUCA2A, SLC6A19, GC, CDX2, LRRC31, CDH17, AMHR2, EPCAM, TTR, MUC3A, C2orf72, REG3G, CHGA, PRSS1, GCG, KCNK16, INSM1, MNX1, RNF186, INS, REG1B,
DDC
